# cardiac jelly development

Organism: Mus musculus
Source: Gene Ontology annotations
Aspect: biological process
Evidence codes: IEA electronic annotation; IMP mutant phenotype; ISO sequence orthology

The process whose specific outcome is the progression of cardiac jelly over time, from its formation to the mature structure. The cardiac jelly is an acellular gelatinous matrix secreted by the myocardium and plays a central role in the septation of the heart.

Genes annotated directly (3):
- Bmp2 (bone morphogenetic protein 2): involved in, IMP PMID:16730346
- Tbx2 (T-box 2): involved in, IEA; ISO
- Tbx3 (T-box 3): involved in, IEA; ISO

Shown not to apply (3):
- Eng (endoglin): involved in, IMP PMID:19703439
- Gata5 (GATA binding protein 5): involved in, IMP PMID:21633169
- Bmp4 (bone morphogenetic protein 4): involved in, IMP PMID:18924235

Identifier: GO:1905072
Synonyms: heart cardiac jelly development
Parent terms: is a tissue development; is a animal gross anatomical part developmental process; part of heart development
